CKAP5
Homo sapiens, Enrichr library BioPlex 2017

Set type: proteins that physically interact with the named protein or belong to its complex
Resource: http://bioplex.hms.harvard.edu/

Genes (13):
ALOX5, CEP83, EPHA1, FAM234B, HSPA8, HSPA9, KLHL40, PACC1, POTEB, SDC2, SLAIN2, SNRNP27, SPINT2
